UBASH3B
Homo sapiens, miEAA, miRTarBase mature

microRNAs (14):
hsa-miR-486-5p hsa-miR-192-5p hsa-miR-192-3p hsa-miR-215-5p hsa-miR-4797-5p hsa-miR-491-3p hsa-miR-586 hsa-miR-455-5p hsa-miR-3662 hsa-let-7g-3p hsa-miR-4275 hsa-miR-200a-3p hsa-miR-1227-3p hsa-let-7a-2-3p
